Aspirin Intolerance
Homo sapiens, Harmonizome dataset DisGeNET Gene-Phenotype Associations

Link: https://www.disgenet.org/browser/0/1/0/C0004059
Set type: phenotype
Association: gene-phenotype associations curated from genetic association studies
Measurement: genetic association by data aggregation from genome-wide association and other genetic association studies

Genes (23):
- ACE (angiotensin I converting enzyme)
- ADAM33 (ADAM metallopeptidase domain 33)
- APRT (adenine phosphoribosyltransferase)
- CACNG6 (calcium voltage-gated channel auxiliary subunit gamma 6)
- CCL11 (C-C motif chemokine ligand 11)
- CCL24 (C-C motif chemokine ligand 24)
- CEP68 (centrosomal protein 68)
- CYSLTR2 (cysteinyl leukotriene receptor 2)
- DTD1 (D-aminoacyl-tRNA deacylase 1)
- FSIP1 (fibrous sheath interacting protein 1)
- IL4 (interleukin 4)
- KIF3A (kinesin family member 3A)
- LTC4S (leukotriene C4 synthase)
- LYZ (lysozyme)
- MFAP1 (microfibril associated protein 1)
- RAB1A (RAB1A, member RAS oncogene family)
- RAN (RAN, member RAS oncogene family)
- RGS7BP (regulator of G protein signaling 7 binding protein)
- SLC22A2 (solute carrier family 22 member 2)
- SMAP2 (small ArfGAP2)
- SPINK5 (serine peptidase inhibitor Kazal type 5)
- TBXAS1 (thromboxane A synthase 1)
- TWIST1 (twist family bHLH transcription factor 1)
